GO term: negative regulation of BMP signaling pathway
Species: Drosophila melanogaster
Database: Gene Ontology annotations
Description: Any process that stops, prevents, or reduces the frequency, rate or extent of the BMP signaling pathway.
Identifier: GO:0030514
Synonyms: down regulation of BMP signaling pathway; down-regulation of BMP signaling pathway; downregulation of BMP signaling pathway; negative regulation of BMP signalling pathway; negative regulation of bone morphogenetic protein signaling pathway; negative regulation of bone morphogenetic protein signalling pathway
Parent terms: is a regulation of BMP signaling pathway; is a negative regulation of transmembrane receptor protein serine/threonine kinase signaling pathway; is a negative regulation of cellular response to growth factor stimulus
Regulates: negatively regulates BMP signaling pathway
Aspect: biological process
Evidence codes: IBA biological aspect of ancestor; IDA direct assay; IEA electronic annotation; IGI genetic interaction; IMP mutant phenotype

Genes annotated directly (42):
- Adar (Adenosine deaminase acting on RNA): involved in, IMP PMID:38891830
- anchor (anchor): involved in, IGI with dpp PMID:29735293; IMP PMID:29735293; IBA
- brk (brinker): involved in, IMP PMID:10052457; IMP PMID:10094047; IMP PMID:11290303; IMP PMID:11306550; 1 more
- CG3632 (uncharacterized protein): involved in, IMP PMID:23150675
- cmpy (crimpy): involved in, IGI with Mad PMID:21750037; IGI with wit PMID:21750037; IGI with gbb PMID:21750037
- Cul2 (Cullin 2): involved in, IGI with dpp PMID:26206612; IGI with tkv PMID:26206612; IMP PMID:26206612
- cv (crossveinless): involved in, IGI with sog, gbb PMID:15711536; IDA PMID:15936330; IGI with sog (part of regulation of imaginal disc-derived wing vein specification) PMID:15936330
- Dad (Daughters against dpp): involved in, IGI with sax, tkv PMID:18588885; IMP PMID:18588885; IMP PMID:21671915; IMP PMID:36641752; 4 more
- Dd (Dullard): involved in, IMP PMID:21790556; IGI with tkv PMID:27578171
- eIF4A (eukaryotic translation initiation factor 4A): involved in, IDA PMID:17115029; IMP PMID:17115029
- flw (flapwing): involved in, IGI with Pp1-13C, Pp1alpha-96A, put, Pp1-87B PMID:12750335
- Fs (Follistatin): involved in, IGI with dpp PMID:18077144; IMP PMID:34363758
- fu (fused): involved in, IGI with tkv PMID:21145463; IGI with Dad PMID:21145463
- fuss (fussel): involved in, IGI with sax PMID:22879948; IGI with Mad PMID:22879948; IGI with Med PMID:22879948; IMP PMID:22879948; 1 more
- hiw (highwire): involved in, IGI with tkv (causally upstream of negative regulation of synaptic assembly at neuromuscular junction) PMID:15046722; IGI with Med PMID:15046722; IGI with wit PMID:15046722
- IntS8 (Integrator 8): involved in, IMP PMID:36641752
- IntS9 (Integrator 9): involved in, IMP PMID:36641752
- kek5 (kekkon 5): involved in, IMP PMID:19013143
- Lpin (Lipin): involved in, IGI with Dad PMID:21790556; IMP PMID:21790556
- ltl (larval translucida): involved in, IMP PMID:21266407
- MAN1 (MAN1): involved in, IDA PMID:20036230
- mir-958 (mir-958 stem loop): involved in, IMP PMID:34016750
- mir-ban (bantam): involved in, IMP PMID:30015555
- nmo (nemo): involved in, IMP PMID:17507407
- nord (nord): involved in, IMP (part of imaginal disc-derived wing vein morphogenesis) PMID:35037619; IMP PMID:35609633
- omd (oocyte maintenance defects): involved in, IMP PMID:36641752
- Pp1-13C (Protein phosphatase 1 at 13C): involved in, IGI with flw, Pp1-13C, put, Pp1-87B PMID:12750335; IEA
- Pp1-87B (Protein phosphatase 1 at 87B): involved in, IGI with flw, Pp1-13C, Pp1alpha-96A, put PMID:12750335; IEA
- Pp1alpha-96A (Protein phosphatase 1alpha at 96A): involved in, IGI with Pp1-13C, Pp1alpha-96A, put, Pp1-87B PMID:12750335; IEA
- PRL-1 (PRL-1 phosphatase): involved in, IGI with Mad PMID:35748252
- S6KL (S6 Kinase Like): involved in, IMP PMID:25748449
- sgg (shaggy): involved in, IMP PMID:25377173
- Smurf (SMAD specific E3 ubiquitin protein ligase): involved in, IGI with sog PMID:11703946; IMP PMID:11703946; IMP PMID:12754252; IGI with fu PMID:21145463; 4 more
- Snoo (Sno oncogene): involved in, IGI with tkv PMID:16951053; IMP PMID:17289352; IMP PMID:17434471; IBA
- sog (short gastrulation): involved in, IMP PMID:10769238; IMP PMID:10952893; IDA PMID:11260716; IMP PMID:11260716; 11 more
- spartin (spartin): involved in, IGI with wit PMID:23439121; IBA
- spict (spichthyin): involved in, IDA PMID:17220882
- spin (spinster): involved in, IGI with dpp PMID:21562262; IGI with lqf PMID:23840387
- Tao (Tao): involved in, IMP PMID:31002474
- trk (trunk): involved in, IEA
- tsg (twisted gastrulation): involved in, IGI with sog PMID:10769238; IDA PMID:11260716; IMP PMID:11260716; IDA PMID:12925593; 4 more
- Ube3a (Ubiquitin protein ligase E3A): involved in, IGI with tkv PMID:27232889; IGI with Mad PMID:27232889; IMP PMID:27232889
